developmental and epileptic encephalopathy 6B
Mus musculus, Alliance of Genome Resources disease annotations

A developmental and epileptic encephalopathy characterized by early-infantile seizure onset, profoundly impaired intellectual development, and a hyperkinetic movement disorder that has material basis in heterozygous mutation in the SCN1A gene on chromosome 2q24.

Identifier: DOID:0070379
Synonyms: DEE6B; developmental and epileptic encephalopathy 6B, non-Dravet
Parent terms: is a autosomal dominant disease; is a developmental and epileptic encephalopathy
Evidence codes: IEA electronic annotation

Associated genes (1):
- Scn1a (sodium channel, voltage-gated, type I, alpha): implicated via orthology, IEA based on SCN1A (Hsa)
